GOBP_CHROMATIN_REMODELING
Mus musculus, MSigDB 2026.2.Mm, GO biological process

chromatin remodeling

Exact source: GO:0006338

Members (668):
a, Ring1, Ndn, Trp63, Lmna, Prmt6, Tspyl4, Hat1, Haspin, 4930402K13Rik, Uimc1, Dpf1, Ino80, Pax6, Psip1, Supt4a, Hdac5, H2ac7, G2e3, Actr6, H2ac21, Tpr, Taf9, Suv39h1, Ppm1d,
Cecr2, Zdbf2, Hr, Dppa3, Trmt112, Tdrd9, Mycn, Cbx5, Setd7, Jade1, Smarcad1, Jdp2, Kdm5a, Nipbl, Trp53bp1, Zfp42, Chd4, Padi2, Dnmt1, Fam170a, Tfap2c, Setbp1, Primpol, Kpna7, Top1,
Prmt9, Riox1, Spi1, Hipk4, Tdrd12, Eomes, Iws1, Ss18, Kmt2c, Chd5, Atf2, Tnrc18, Klf1, Gatad2b, Rrp8, Zbtb1, Gabrb3, Eya3, Jak2, Rad54l2, Usp51, Chd1l, Ncoa3, Ythdc1, H2ab2,
Tasor, Hdac7, Nr5a2, Naa50, Brca1, Jade2, Mecom, Nfkbiz, Hdac9, Hmgb2, Smarce1, H4c1, H2bc1, Mybbp1a, Chtop, Prdm13, Pak1, Prmt1, Ddx21, Smyd5, H1f3, Kat2a, Prdm16, Glyr1, Supt6,
Prmt8, Cebpg, Piwil2, Myc, Piwil1, Ep300, Padi4, Kat8, Prmt5, Jarid2, Mael, Pole3, Setd6, Nat8f3, Mpo, Shprh, Kcnq1ot1, Ncor2, Sart3, Parp1, Kmt5c, Kdm6b, Eri3, Nat8f7, Tcf3,
Smarca1, Kdm3a, Kdm2b, Set, Gm52993, Chd3, Mcrip1, Aurka, Hdac2, Usp22, Phf2, Chrna4, Tet2, Kdm7a, Aplf, Yeats2, Arid1b, Rnf20, H2az2, Riox2, Arb2a, Kdm5b, Jmjd6, Dmap1, Kat5,
Tbr1, Rbm15b, Brcc3dc, Kdm4c, Apbb1, Smyd2, Mis18a, Pih1d1, Cdk1, Smarcd2, Cdk5, Hnrnpk, Ruvbl1, Ifi207, Med24, Prdm9, Ctcfl, H2ac4, H1f5, Zfp512b, Baz1b, Pwwp2a, BC004004, Tet3, Myo1c,
Hdac10, Ddx4, Eri2, Chd8, Chaf1b, Yeats4, Naa60, Morc2a, Rbm14, Kdm5d, Bend3, Dnmt3b, Slc39a13, Clock, Rlim, Mllt10, Setmar, H2ac6, Ino80d, Prmt3, Zfp512, Firre, H1f1, H2al2a, Hdgfl2,
Lcor, Uhrf2, Mbd1, Tet1, Mta2, Ddb1, Tle6, Ubr2, Supt16, Tnp1, Mbd3, Vps72, Zfp445, H2ac24, H2ab1, Grwd1, Nap1l5, Oga, Rif1, H2ap, Dicer1, H1f10, Kdm1b, Rsf1, Kmt5b,
Resf1, Arid4b, Setd2, Sirt3, Zfp57, Tasor2, Ehmt1, Mcm2, Pcgf2, Prdm2, Fbll1, Spen, Mta1, Hdac1, Alkbh4, Kdm5c, Mcm3ap, Nap1l1, Prdm6, Atr, H2ax, H2al1b, Kdm3b, Brd7, Rybp,
Jade3, Men1, Map3k7, Hmga2, Prdm8, H3c1, Sf3b1, Kat7, Ino80e, Cfdp1, Mettl23, Elane, Atad2, Eed, H2ac10, Kdm8, Sin3a, Nsd3, Gsk3b, Sox9, Msl1, Tgm2, Prkaa1, Rad50, Coprs,
Kat14, Rbbp7, Suz12, Apobec2, Lhx2, Epc1, Smarcd1, Fkbp6, Gnas, Satb2, Actb, Pax7, Morf4l1, Mst1, Prkdc, Ing3, Macroh2a2, 5430402P08Rik, Kdm1a, Brd1, H2al1a, Samd1, Paxip1, H2al1k, Eya2,
Ino80b, Uhrf1, Ogg1, Cdk2, Znhit1, Fam47e, Sphk2, Skp1, Atf7ip, Arid1a, Scmh1, Arid5b, Hltf, Dek, Usp16, App, Jmjd1c, Gpx1, Zmpste24, Rbbp5, Stpg4, Kdm4b, Smarcb1, Nudt5, Hnrnpu,
Huwe1, Mysm1, Prkaca, Cfh, Npm2, Nrde2, Sgf29, Pcgf5, Ubtf, Mtf2, Sirt6, Hmgb1, Gatad2a, Dnmt3a, Ino80c, Rps6ka4, Brd9, Apex1, Rps6ka5, Lin54, Smarca4, Bcl7a, Phf1, Baz2b, H2ab3,
Sdr16c5, Wt1, Mbd3l1, Lrif1, Foxa1, Trim28, Rlf, Hdgf, Taf1, Glmn, Znfx1, Daxx, Samd7, Arid4a, Yy1, Crebzf, Mta3, Sirt7, Prkaa2, Anp32b, Kmt2a, Dppa2, Mier1, Ube2a, Bub1,
Hcfc2, Mettl3, Rnf2, Suds3, Brd3, Actl6a, Mier2, Hp1bp3, H3f4, Bcl7c, H2ac20, Usp3, Kdm4a, Cggbp1, Wdr5, Spty2d1, Pik3ca, Chd7, Phf10, Gatad1, Npm1, Zfp110, Bptf, Chek1, Ercc6,
Ubr5, L3mbtl1, Cdan1, Myocd, Mcrs1, Usp49, Usp7, Dpf2, Egr1, Wbp2, H1f4, Hmgb4, Tdrd1, H2ac23, Phf14, Rb1, Hotair, Usp36, H2al1o, Vrk1, Gsk3a, Alkbh1, Sirt2, Brpf3, Eri1,
Ctps1, Pbrm1, Pwwp2b, Lmnb2, Setdb2, Carm1, Smarcc2, Dcaf13, Cdkn1c, Ash2l, Rad23b, H2al1j, Trp53, Irf4, Trim37, Brpf1, Srpk2, Trip12, H1f8, Chd2, Morc2b, Asf1a, Kat6b, Tada2a, Fbl,
Bmi1, Rad23a, Prkcb, Gtf3c4, Lbr, Atad2b, Phf8, H2ac11, Atxn3, Eya1, Mir136, Tfpt, H2ac22, Hm629797, Prdm14, H2ac15, Sirt5, H2ac8, Kdm4d, Ntmt1, Chd1, Rbm15, Ruvbl2, Nap1l4, Myd88,
Usp10, Kdm2a, Hdac3, Per1, Kmt5a, Meaf6, Klf2, Rbbp4, Cdyl, Smarca5, Brd4, Axin1, Tspyl1, Kat6a, Mir127, Sirt1, H1f0, Pml, L3mbtl3, Lmnb1, Zfp827, N6amt1, Parp2, Tspyl5, Ttf1,
Ing4, Prkca, Msl2, Prmt2, Mre11a, Phf7, Brcc3, Phb1, Bicra, Pabpc1l, Setd4, Babam1, Tspyl3, Actr5, Epop, Pcgf3, Mov10l1, Bicral, Setd1b, Hdac6, Mettl8, Nr3c1, Pcna, Setd1a, Hmg20b,
Supt4b, Chaf1a, Dpy30, Hdac4, Ezhip, Mettl4, Rere, Bap1, Hemgn, H2ac12, Kmt2e, Phc1, Asf1b, Actr8, Bcl7b, Zfy2, H1f9, Tdg, Uchl5, Phf19, Chd6, Ddx23, Kmt2b, H1f6, Ash1l,
Usp15, Hira, Mphosph8, Taf10, Dnajc9, Ezh2, Wac, Smarca2, Dtx3l, Per2, Tdrd3, Brdt, Zfp369, Hdac8, Setdb1, H2aj, Hdac11, Rnf168, Cbx3, Smarcd3, H3c13, Smyd3, Pkm, Brca2, Rnf8,
Kmt2d, Atm, Zfp335, Pcgf1, Foxp3, Bcl6, Brd2, Spocd1, Rsbn1, Npm3, Uty, H2ac25, Morc1, Hells, Cdk9, Arid2, Smyd1, Rest, Ctr9, Hcfc1, Dcaf1, Tspyl2, Nsd2, Prmt7, Srcap,
H1f2, Tdrd5, Dpf3, Nfat5, Ehmt2, Hpf1, Dnmt3l, Piwil4, Apobec1, Padi6, H2az1, Slk, Suv39h2, Nap1l2, Usp21, Zcwpw1, Smarcc1, Trim27, Sirt4, Mir744, H2ac13, Bcor, Nasp, Ctcf, Actl6b,
Cbx8, Tex15, Aurkb, Bahd1, Pkn1, Pphln1, Chrac1, Hnf1a, Cenpv, Ing2, Chaer1, Spin1, Nap1l3, Satb1, Nbn, Pcgf6, Wdhd1, Crebbp, Zmynd11, Kdm6a, Smchd1, Cbx1, Pcid2, Macroh2a1, Naa40,
Baz2a, Nfrkb, Ssrp1, Setd3, Aicda, Mecp2, Ezh1, Setd5, Dot1l, Mbd2, Nsd1, Sfpq, Atrx, Zbtb7a, Kat2b, Gata3, Rsl1, Baz1a
